Organism: Caenorhabditis elegans
Source: WormBase phenotype annotations

Genes whose perturbation gives this phenotype (3):
- cyd-1 (G1/S-specific cyclin-D): (allele) WBPaper00026839
- hlh-2 (Helix-loop-helix protein hlh-2): (RNAi) WBPaper00033102
- lin-12 (lin-12/Notch intracellular domain): (allele) WBPaper00000646

Phenotype: linker cell absent
The gonads of male animals do not produce the linker cell involved in guiding the developing male gonad to the sex organs in the male tail.
Identifier: WBPhenotype:0001929
Parent terms: is a male gonad development variant; is a cell number decreased; is a cell phenotype
